Organism: Homo sapiens
Source: Enrichr library Rummagene transcription factors
Set type: gene sets mined from supplementary tables of open-access papers
Resource: https://rummagene.com/

Genes (23):
- ABCG5 (ATP binding cassette subfamily G member 5)
- ABCG8 (ATP binding cassette subfamily G member 8)
- ACACA (acetyl-CoA carboxylase alpha)
- APOA4 (apolipoprotein A4)
- APOB (apolipoprotein B)
- ARG2 (arginase 2)
- CYP7A1 (cytochrome P450 family 7 subfamily A member 1)
- ECHS1 (enoyl-CoA hydratase, short chain 1)
- FASN (fatty acid synthase)
- FDFT1 (farnesyl-diphosphate farnesyltransferase 1)
- HMGCR (3-hydroxy-3-methylglutaryl-CoA reductase)
- HPX (hemopexin)
- IL1RAP (interleukin 1 receptor accessory protein)
- LCAT (lecithin-cholesterol acyltransferase)
- LPL (lipoprotein lipase)
- NOS2 (nitric oxide synthase 2)
- NR1H4 (nuclear receptor subfamily 1 group H member 4)
- PCYOX1 (prenylcysteine oxidase 1)
- SCD (stearoyl-CoA desaturase)
- SERPINF1 (serpin family F member 1)
- SERPINF2 (serpin family F member 2)
- TF (transferrin)
- TNFRSF1B (TNF receptor superfamily member 1B)

Gene set: PMC6151027-12864 2018 5080 MOESM4 ESM.xlsx-LXR-RXR Activation 24 AR-DEGs-Symbol AR
Study: PMC6151027
